# resistance to chemicals: increased (Calcofluor White)

Organism: Candida albicans SC5314
Source: Candida Genome Database phenotype annotations

Genes whose perturbation gives this phenotype (17):
- ACE2 (DNA-binding transcription factor): null, homozygous diploid, systematic mutation set, strongly resistant PMID:20041210; null, homozygous diploid, classical genetics PMID:32817109
- ARO1 (Aro1p): repressible, homozygous diploid, classical genetics, repressible conditions (+doxycycline) PMID:29807722
- BNI4 (Bni4p): null, homozygous diploid, classical genetics PMID:15470104
- CAALFM_C103750WA (uncharacterized protein): null, homozygous diploid, classical genetics PMID:38786671
- CHS3 (chitin synthase): null, homozygous diploid, classical genetics PMID:7479842
- CHS4 (Chs4p): null, homozygous diploid, classical genetics PMID:10439400
- CHS7 (Chs7p): null, homozygous diploid, classical genetics PMID:16079341
- CYR1 (adenylate cyclase): null, homozygous diploid, classical genetics PMID:15269278
- HAP2 (Hap2p): null, homozygous diploid, classical genetics PMID:40819981
- HAP31 (Hap31p): null, homozygous diploid, classical genetics PMID:40819981
- HAP5 (Hap5p): null, homozygous diploid, classical genetics PMID:40819981
- HOG1 (mitogen-activated protein kinase): null, homozygous diploid, classical genetics PMID:17804815
- MSS2: null, homozygous diploid, classical genetics PMID:33427576
- SOH1 (Soh1p): null, homozygous diploid, classical genetics PMID:22496666
- SSK2 (mitogen-activated protein kinase kinase kinase): null, homozygous diploid, classical genetics PMID:17804815
- TAF14 (TATA-binding protein-associated factor): null, homozygous diploid, classical genetics PMID:32320659
- ZCF31 (Zcf31p): null, homozygous diploid, systematic mutation set, strongly resistant PMID:20041210; null, homozygous diploid, classical genetics PMID:40118513

Parent terms: is a resistance to chemicals: increased
